Kohlschutter-Tonz syndrome
Xenopus tropicalis, Alliance of Genome Resources disease annotations

A syndrome characterized by severe global developmental delay, early-onset intractable seizures, spasticity, and amelogenesis imperfecta that has material basis in homozygous or compound heterozygous mutation in ROGDI on chromosome 16p13.3.

Identifier: DOID:0111668
Synonyms: amelocerebrohypohidrotic syndrome; epilepsy and yellow teeth; epilepsy-dementia-amelogenesis imperfecta; epilepsy-dementia-amelogenesis imperfecta syndrome; epilepsy, dementia, and amelogenesis imperfecta; Kohlschutter's syndrome
Parent terms: is a autosomal recessive disease; is a dementia; is a epilepsy; is a amelogenesis imperfecta; is a syndrome
Evidence codes: IEA electronic annotation

Associated genes (16):
- slc13a2 (solute carrier family 13 member 2): implicated via orthology, IEA based on Indy (Dme)
- grin2a (glutamate receptor, ionotropic, N-methyl D-aspartate 2A): implicated via orthology, IEA based on Nmdar2 (Dme)
- grin2b (glutamate receptor, ionotropic, N-methyl D-aspartate 2B): implicated via orthology, IEA based on Nmdar2 (Dme)
- grin2d (glutamate receptor, ionotropic, N-methyl D-aspartate 2D): implicated via orthology, IEA based on Nmdar2 (Dme)
- rogdi (rogdi homolog): implicated via orthology, IEA based on RAV2 (Sce), ROGDI (Hsa), Rogdi (Mmu)
- slc17a7 (solute carrier family 17 (vesicular glutamate transporter), member 7): implicated via orthology, IEA based on VGlut1 (Dme)
- glra3 (glycine receptor alpha 3): implicated via orthology, IEA based on GluClα (Dme)
- grin1 (glutamate ionotropic receptor NMDA type subunit 1): implicated via orthology, IEA based on Nmdar1 (Dme)
- glra2 (glycine receptor alpha 2): implicated via orthology, IEA based on GluClα (Dme)
- glrb (glycine receptor beta): implicated via orthology, IEA based on GluClα (Dme)
- slc17a6 (solute carrier family 17 member 6): implicated via orthology, IEA based on VGlut1 (Dme)
- slc17a8 (solute carrier family 17 (vesicular glutamate transporter), member 8): implicated via orthology, IEA based on VGlut1 (Dme)
- idh3g (isocitrate dehydrogenase (NAD(+)) 3 gamma): implicated via orthology, IEA based on Idh3g (Dme)
- grin2c (glutamate receptor, ionotropic, N-methyl D-aspartate 2C): implicated via orthology, IEA based on Nmdar2 (Dme)
- glra1 (glycine receptor alpha 1): implicated via orthology, IEA based on GluClα (Dme)
- slc13a5 (solute carrier family 13 member 5): implicated via orthology, IEA based on Indy (Dme)
